GO term: ceramide floppase activity
Species: Canis lupus familiaris
Database: Gene Ontology annotations
Description: Catalysis of the movement of ceramide from the cytosolic to the exoplasmic leaflet of a membrane, using energy from the hydrolysis of ATP.
Identifier: GO:0099038
Synonyms: ceramide floppase activity (cytosolic to exoplasmic leaflet)
Parent terms: is a sphingolipid floppase activity
Aspect: molecular function
Evidence codes: IEA electronic annotation

Genes annotated directly (1):
- ABCB1 (ATP binding cassette subfamily B member 1): enables, IEA
